Disease: Blue sclera
Species: Homo sapiens
Database: DisGeNET, all sources
UMLS: C0542514
Class: Finding

Score 0.1 to 0.3 (70):
- ALPL (alkaline phosphatase, biomineralization associated)
- ABCC6 (ATP binding cassette subfamily C member 6)
- C1R (complement C1r)
- SERPINH1 (serpin family H member 1)
- COL1A1 (collagen type I alpha 1 chain)
- COL1A2 (collagen type I alpha 2 chain)
- COL3A1 (collagen type III alpha 1 chain)
- COL5A1 (collagen type V alpha 1 chain)
- COL5A2 (collagen type V alpha 2 chain)
- CTSK (cathepsin K)
- CYB5A (cytochrome b5 type A)
- CYB5R3 (cytochrome b5 reductase 3)
- SLC26A2 (solute carrier family 26 member 2)
- DVL1 (dishevelled segment polarity protein 1)
- DVL3 (dishevelled segment polarity protein 3)
- FBN1 (fibrillin 1)
- FZD2 (frizzled class receptor 2)
- GHR (growth hormone receptor)
- GNAQ (G protein subunit alpha q)
- HGD (homogentisate 1,2-dioxygenase)
- HSPG2 (heparan sulfate proteoglycan 2)
- IGF2 (insulin like growth factor 2)
- INPPL1 (inositol polyphosphate phosphatase like 1)
- LRP5 (LDL receptor related protein 5)
- MVK (mevalonate kinase)
- NFIX (nuclear factor I X)
- ROR2 (ROR family WNT receptor 2)
- P4HB (prolyl 4-hydroxylase subunit beta)
- ENPP1 (ectonucleotide pyrophosphatase/phosphodiesterase 1)
- PLOD1 (procollagen-lysine,2-oxoglutarate 5-dioxygenase 1)
- PPIB (peptidylprolyl isomerase B)
- PYCR1 (pyrroline-5-carboxylate reductase 1)
- RAP1A (RAP1A, member of RAS oncogene family)
- RAP1B (RAP1B, member of RAS oncogene family)
- RMRP (RNA component of mitochondrial RNA processing endoribonuclease)
- SON (SON DNA and RNA binding protein)
- TGFB3 (transforming growth factor beta 3)
- TGFBR1 (transforming growth factor beta receptor 1)
- TGFBR2 (transforming growth factor beta receptor 2)
- SLC35A2 (solute carrier family 35 member A2)
- KDM6A (lysine demethylase 6A)
- WNT1 (Wnt family member 1)
- WNT5A (Wnt family member 5A)
- KMT2D (lysine methyltransferase 2D)
- IKBKG (inhibitor of nuclear factor kappa B kinase regulatory subunit gamma)
- ADAMTS2 (ADAM metallopeptidase with thrombospondin type 1 motif 2)
- SEC24D (SEC24 homolog D, COPII component)
- CRTAP (cartilage associated protein)
- PRDM5 (PR/SET domain 5)
- POLR3A (RNA polymerase III subunit A)
- CHSY1 (chondroitin sulfate synthase 1)
- EXOC6B (exocyst complex component 6B)
- COG4 (component of oligomeric golgi complex 4)
- KIFBP (kinesin family binding protein)
- DSE (dermatan sulfate epimerase)
- MBTPS2 (membrane bound transcription factor peptidase, site 2)
- BCL11A (BCL11 transcription factor A)
- TENT5A (terminal nucleotidyltransferase 5A)
- TRMT5 (tRNA methyltransferase 5)
- FKBP10 (FKBP prolyl isomerase 10)
- XYLT1 (xylosyltransferase 1)
- NXN (nucleoredoxin)
- ZNF469 (zinc finger protein 469)
- CREB3L1 (cAMP responsive element binding protein 3 like 1)
- SLC39A13 (solute carrier family 39 member 13)
- CHST14 (carbohydrate sulfotransferase 14)
- CANT1 (calcium activated nucleotidase 1)
- B3GALT6 (beta-1,3-galactosyltransferase 6)
- ESCO2 (establishment of sister chromatid cohesion N-acetyltransferase 2)
- H19 (H19 imprinted maternally expressed transcript)
